regulation of telomere maintenance
Mus musculus, Gene Ontology annotations

Any process that modulates the frequency, rate or extent of a process that affects and monitors the activity of telomeric proteins and the length of telomeric DNA.

Identifier: GO:0032204
Parent terms: is a regulation of chromosome organization; is a regulation of DNA metabolic process
Regulates: regulates telomere maintenance
Child terms with annotated genes: negative regulation of telomere maintenance (34); positive regulation of telomere maintenance (77); regulation of telomere maintenance via recombination (1); regulation of telomere capping (14); regulation of telomere maintenance via telomere lengthening (50); regulation of t-circle formation (6); regulation of telomere maintenance in response to DNA damage (17); regulation of telomeric loop disassembly (5)
Aspect: biological process
Evidence codes: IBA biological aspect of ancestor; IDA direct assay; IEA electronic annotation; ISO sequence orthology; ISS sequence or structural similarity

Genes annotated directly (7):
- Slx1b (structure-specific endonuclease subunit SLX1B): involved in, IEA
- Lmna (lamin A): involved in, ISO
- Myc (Myc proto-oncogene, bHLH transcription factor): involved in, ISS; ISO
- Ercc1 (excision repair cross-complementing rodent repair deficiency, complementation group 1): involved in, IEA
- Mcrs1 (microspherule protein 1): involved in, IEA
- Ylpm1 (YLP motif containing 1): acts upstream of or within, IDA PMID:15100092 | involved in, IBA
- Smg6 (SMG6 nonsense mediated mRNA decay factor): involved in, ISS; IEA; ISO

Genes annotated directly: involved in, IEA; ISO (6):
Hdac8 Smg1 Smg5 Terf2 Terf2ip Upf1

Further genes annotated to more specific terms (87):
Gnl3l, Sirt6, Nabp2, Pnkp, Hnrnpu, Nbn, Map2k7, Ino80, Ctnnb1, Wrap53, Rad50, Parn, Mapk1, Terc, Pif1, Dhx36, Pot1b, Mapk15, Hnrnpa2b1, Wnt3a, Ino80d, Atm, Tnks, Tnks2, Tent4b,
Ercc4, Rtel1, Trp53, Map3k4, Mapk3, Mapkapk5, Slx4, Gch1, Terf1, Uchl5, Cct7, Ino80b, Cct5, Ctc1, Klf4, Parp1, Tinf2, Gnl3, Atr, Cct3, Atrx, Ruvbl1, Nat10, Src, Cct4,
Ppp1r10, Hnrnpd, Tfpt, Nvl, Prkcq, Ankrd66, Stn1, Ruvbl2, Pkib, Acd, Pot1a, Pml, Ino80c, Nek7, Tcp1, Naf1, Cct6a, Dkc1, Cct2, Ten1, Hnrnpa1, Potefam3a, Mre11a, Yy1, Nek2,
Exosc10, Ptges3, Actr5, Fbxo4, Nfrkb, Pinx1, Actr8, Actl6a, Aurkb, Cct8, Xrcc5, Dcp2
